Organism: Macaca mulatta
Source: Gene Ontology annotations
Aspect: biological process
Evidence codes: IBA biological aspect of ancestor; IEA electronic annotation

Genes annotated directly (1):
- AIRE (autoimmune regulator): involved in, IBA; IEA

GO term: peripheral T cell tolerance induction
Tolerance induction of T cells in the periphery, in this case, any location in the body other than the thymus.
Identifier: GO:0002458
Synonyms: peripheral T lymphocyte tolerance induction; peripheral T-cell tolerance induction; peripheral T-lymphocyte tolerance induction
Parent terms: is a T cell mediated immunity; is a peripheral tolerance induction; is a T cell tolerance induction
